# sphinganine-1-phosphate aldolase activity

Organism: Arabidopsis thaliana
Source: Gene Ontology annotations
Aspect: molecular function
Evidence codes: IBA biological aspect of ancestor; IDA direct assay; IEA electronic annotation; IGI genetic interaction

Catalysis of the reaction: sphinganine 1-phosphate = phosphoethanolamine + palmitaldehyde.

Genes annotated directly (2):
- DPL1 (dihydrosphingosine phosphate lyase): enables, IGI with SGD:S000002702 PMID:18849574; IEA; IBA
- SPP1: enables, IDA PMID:21910031

Identifier: GO:0008117
Parent terms: is a aldehyde-lyase activity
